Organism: Drosophila melanogaster
Source: Gene Ontology annotations
Aspect: molecular function
Evidence codes: IDA direct assay

Genes annotated directly (1):
- slmb (supernumerary limbs): enables, IDA PMID:32129710

GO term: beta-catenin destruction complex binding
Binding to a beta-catenin destruction complex.
Identifier: GO:1904713
Synonyms: APC-Axin-1-beta-catenin complex binding; Axin-APC-beta-catenin-GSK3B complex binding; BDC binding; beta-catenin degradation complex binding
Parent terms: is a protein-containing complex binding
